microRNA set: sterol metabolic process (GO:0016125)
Species: Homo sapiens
Database: miEAA, GO Annotations indirect mature

microRNAs (282):
hsa-let-7f-5p, hsa-miR-101-5p, hsa-miR-103a-3p, hsa-miR-106a-5p, hsa-miR-10a-5p, hsa-miR-1200, hsa-miR-122-5p, hsa-miR-124-3p, hsa-miR-1247-3p, hsa-miR-1250-3p, hsa-miR-125b-5p, hsa-miR-1262, hsa-miR-1273h-5p, hsa-miR-1285-3p, hsa-miR-1296-5p, hsa-miR-1301-3p, hsa-miR-1302, hsa-miR-130a-3p, hsa-miR-130b-3p, hsa-miR-132-3p, hsa-miR-141-3p, hsa-miR-148a-5p, hsa-miR-148b-5p, hsa-miR-149-3p, hsa-miR-151a-3p,
hsa-miR-153-5p, hsa-miR-155-5p, hsa-miR-15a-5p, hsa-miR-15b-5p, hsa-miR-16-5p, hsa-miR-17-5p, hsa-miR-181a-2-3p, hsa-miR-1827, hsa-miR-187-5p, hsa-miR-1910-3p, hsa-miR-1915-3p, hsa-miR-192-5p, hsa-miR-195-5p, hsa-miR-19b-3p, hsa-miR-200a-3p, hsa-miR-200c-5p, hsa-miR-204-3p, hsa-miR-208a-5p, hsa-miR-208b-5p, hsa-miR-21-5p, hsa-miR-2115-3p, hsa-miR-214-5p, hsa-miR-215-5p, hsa-miR-219b-3p, hsa-miR-219b-5p,
hsa-miR-221-3p, hsa-miR-223-5p, hsa-miR-24-3p, hsa-miR-2467-3p, hsa-miR-26b-5p, hsa-miR-27a-3p, hsa-miR-27b-3p, hsa-miR-297, hsa-miR-301a-3p, hsa-miR-301b-3p, hsa-miR-302a-5p, hsa-miR-302f, hsa-miR-3074-3p, hsa-miR-30b-3p, hsa-miR-30c-1-3p, hsa-miR-30c-2-3p, hsa-miR-3122, hsa-miR-3123, hsa-miR-3148, hsa-miR-3160-3p, hsa-miR-3165, hsa-miR-3187-5p, hsa-miR-3192-5p, hsa-miR-335-5p, hsa-miR-340-5p,
hsa-miR-342-5p, hsa-miR-34a-5p, hsa-miR-3605-5p, hsa-miR-3612, hsa-miR-363-5p, hsa-miR-3650, hsa-miR-3666, hsa-miR-3671, hsa-miR-3677-5p, hsa-miR-3689a-3p, hsa-miR-3689b-3p, hsa-miR-3689c, hsa-miR-3689d, hsa-miR-377-5p, hsa-miR-378a-3p, hsa-miR-378a-5p, hsa-miR-382-3p, hsa-miR-383-3p, hsa-miR-3912-5p, hsa-miR-3913-5p, hsa-miR-3919, hsa-miR-3942-5p, hsa-miR-3944-5p, hsa-miR-3945, hsa-miR-3973,
hsa-miR-3976, hsa-miR-422a, hsa-miR-424-5p, hsa-miR-4253, hsa-miR-4284, hsa-miR-4295, hsa-miR-4298, hsa-miR-4314, hsa-miR-4324, hsa-miR-4433a-3p, hsa-miR-4433b-3p, hsa-miR-4455, hsa-miR-4466, hsa-miR-4468, hsa-miR-4473, hsa-miR-4484, hsa-miR-4487, hsa-miR-4493, hsa-miR-450a-1-3p, hsa-miR-4512, hsa-miR-452-5p, hsa-miR-4524a-5p, hsa-miR-4524b-5p, hsa-miR-454-3p, hsa-miR-455-3p,
hsa-miR-4646-5p, hsa-miR-4649-3p, hsa-miR-4651, hsa-miR-4660, hsa-miR-4664-5p, hsa-miR-4666b, hsa-miR-4671-3p, hsa-miR-4676-3p, hsa-miR-4695-5p, hsa-miR-4701-3p, hsa-miR-4703-5p, hsa-miR-4709-3p, hsa-miR-4720-3p, hsa-miR-4722-5p, hsa-miR-4728-5p, hsa-miR-4746-3p, hsa-miR-4747-5p, hsa-miR-4753-5p, hsa-miR-4756-3p, hsa-miR-4768-3p, hsa-miR-4780, hsa-miR-4786-3p, hsa-miR-4795-5p, hsa-miR-4804-3p, hsa-miR-497-5p,
hsa-miR-5007-5p, hsa-miR-5011-3p, hsa-miR-503-5p, hsa-miR-5047, hsa-miR-511-3p, hsa-miR-511-5p, hsa-miR-513a-5p, hsa-miR-515-5p, hsa-miR-5189-5p, hsa-miR-5196-5p, hsa-miR-520g-3p, hsa-miR-520h, hsa-miR-544b, hsa-miR-548a-5p, hsa-miR-548ab, hsa-miR-548ad-5p, hsa-miR-548ae-5p, hsa-miR-548ak, hsa-miR-548am-5p, hsa-miR-548an, hsa-miR-548ap-5p, hsa-miR-548aq-5p, hsa-miR-548ar-5p, hsa-miR-548as-5p, hsa-miR-548at-5p,
hsa-miR-548au-5p, hsa-miR-548av-5p, hsa-miR-548ay-5p, hsa-miR-548b-5p, hsa-miR-548bb-5p, hsa-miR-548c-5p, hsa-miR-548d-5p, hsa-miR-548e-5p, hsa-miR-548h-5p, hsa-miR-548i, hsa-miR-548j-5p, hsa-miR-548k, hsa-miR-548l, hsa-miR-548o-5p, hsa-miR-548w, hsa-miR-548y, hsa-miR-558, hsa-miR-559, hsa-miR-562, hsa-miR-567, hsa-miR-5697, hsa-miR-574-5p, hsa-miR-578, hsa-miR-589-3p, hsa-miR-607,
hsa-miR-6079, hsa-miR-608, hsa-miR-6083, hsa-miR-6086, hsa-miR-612, hsa-miR-619-5p, hsa-miR-623, hsa-miR-627-3p, hsa-miR-630, hsa-miR-646, hsa-miR-6499-3p, hsa-miR-650, hsa-miR-6506-5p, hsa-miR-6509-3p, hsa-miR-6511a-5p, hsa-miR-6513-5p, hsa-miR-6514-3p, hsa-miR-6516-5p, hsa-miR-663b, hsa-miR-665, hsa-miR-671-5p, hsa-miR-6736-5p, hsa-miR-6737-5p, hsa-miR-6745, hsa-miR-6747-5p,
hsa-miR-6748-5p, hsa-miR-675-5p, hsa-miR-6756-5p, hsa-miR-676-5p, hsa-miR-6760-3p, hsa-miR-6764-5p, hsa-miR-6766-5p, hsa-miR-6768-3p, hsa-miR-6769a-5p, hsa-miR-6769b-5p, hsa-miR-6771-3p, hsa-miR-6779-5p, hsa-miR-6780a-5p, hsa-miR-6780b-3p, hsa-miR-6785-5p, hsa-miR-6788-5p, hsa-miR-6799-5p, hsa-miR-6808-5p, hsa-miR-6811-3p, hsa-miR-6812-5p, hsa-miR-6819-5p, hsa-miR-6826-5p, hsa-miR-6828-5p, hsa-miR-6830-3p, hsa-miR-6838-5p,
hsa-miR-6840-3p, hsa-miR-6841-3p, hsa-miR-6844, hsa-miR-6847-3p, hsa-miR-6847-5p, hsa-miR-6851-5p, hsa-miR-6858-3p, hsa-miR-6860, hsa-miR-6862-5p, hsa-miR-6867-5p, hsa-miR-6874-3p, hsa-miR-6883-5p, hsa-miR-6885-3p, hsa-miR-6890-5p, hsa-miR-6893-5p, hsa-miR-6895-5p, hsa-miR-7106-5p, hsa-miR-7160-3p, hsa-miR-744-5p, hsa-miR-764, hsa-miR-7702, hsa-miR-7847-3p, hsa-miR-7977, hsa-miR-8054, hsa-miR-887-5p,
hsa-miR-892c-3p, hsa-miR-9-5p, hsa-miR-92a-3p, hsa-miR-940, hsa-miR-944, hsa-miR-9500, hsa-miR-98-5p
